Gene list: PMC10346484__F2
Species: Homo sapiens
Database: Harmonizome dataset PFOCR Pathway Figure Associations 2024
Description: Key metabolic pathways for the biosynthesis of NEAAs, the enzymes in each pathway, and the main functions of each AA [54,173] (Pathway Figure Optical Character Recognition, )
Study: PMC10346484
Link: https://pfocr.wikipathways.org/figures/PMC10346484__F2.html
Set type: pathway
Association: protein-pathway associations extracted from figures in published literature
Measurement: association by literature curation

Genes (26):
ADI1 AGA AHCY ASNS ASRGL1 BHMT BHMT2 GLS2 GLUD1 GLUD2 GLUL GOT1 GOT2 GPT GPT2 MAT2A MAT2B MTOR MTR OAT PAH PSPH PYCR2 SHMT1 SHMT2
VPS29
